Organism: Mus musculus
Source: miEAA, NPInter precursor

microRNAs (1):
mmu-mir-223

microRNA set: NONMMUG030290
